# SMYD3 (SET and MYND domain containing 3)

Organism: Homo sapiens
Source: ChEA3 tissue library, pancreas
Content: genes co-expressed with the factor in samples of this tissue

Co-expressed genes (300):
ATG4C VRK1 PRTFDC1 ETFA DERA CENPS-CORT ZCCHC17 TIPIN CLNS1A MRPL16 MAGOHB PRDX6 LYPLAL1 ITGB3BP SRP54-AS1 MED6 CEP19 DIMT1 PPP2R3C DEPDC4 GTF2F2 EXOSC1 EEF1AKMT1 METTL18 OXNAD1
FANCL FARS2 NUDT5 GTF3A MYCBP PDSS1 TAF12 NUBP1 TAF1A PRPF38A REXO2 MPHOSPH6 NFYB DPH5 MRPS31 TXNL4B NUTF2 FKBP3 SARNP ALKBH3 NSL1 KYAT3 SNAPIN LZIC CTD-3035D6.1
SKA3 DUSP12 RPA2 MRPS14 POLE2 SMYD2 SCNM1 MRPL9 PLAAT1 ZNF684 MFAP1 MRPL46 GLMN IFTAP SNX6 RPS3P6 EXOSC8 TRAPPC1 BLOC1S5 SNRNP25 EIF2B2 TIMM22 ALKBH1 GPN3 RTCA
MED4 CACYBP RPL23AP37 NEIL3 HDIP1 ARPC3 POLR2G BORCS5 THAP1 VEPH1 RP11-353H3.1 ANAPC15 EED GET1 GEMIN2 ARHGAP19-SLIT1 NUDT17 GCSH SFR1 CWC27 BARD1 RPL7P47 ZMYND12 POLR3GL SNUPN
PSMA5 TIGAR NSMCE1 COA6 C11orf98 PARK7 SNAPC5 CHMP4A RABIF COQ5 RP3-476K8.4 LAMTOR1 CDC123 LDHC TLR7 MNAT1 PSMB5 KATNA1 RWDD3 PDCD10 INKA1 C14orf119 MRPS15 MRM3 SKA2
BRMS1L FANCB PDCL3 SNRPF FAM216A BEX3 LSM10 SDHAF2 GTF2B MRPL48 DAP3 PTMAP5 ASF1A SAAL1 POLR3K TIMM9 HIKESHI SLF1 ARV1 NRBF2 LYRM1 UCHL3 RPL3P3 H2AC25 EMG1
RP11-85G20.1 MEMO1 C1orf50 LRIF1 RP5-827C21.1 PFDN2 VDAC3 ZFAND6 PSMD4 RMND1 RPLP1P6 SNRNP40 TMEM69 CCDC59 DEDD NUFIP1 UROD CWC15 CENPS FAU UQCRH RNF34 SKIC8 THYN1 ADK
DMC1 CDADC1 ETFRF1 EAF2 RP11-20O24.4 CCDC43 DNAJC8 CKLF PINX1 RTRAF UQCC4 EMC6 AKR1E2 TMEM216 UBE2L3 CCDC34 RPL17P26 TRIAP1 FTH1P8 EEF1B2P3 RPL23AP65 RHNO1 RPL17P50 MAP2K5 GON7
STAG3L4 TRAPPC2L LSM1 POMP CIAO2A ATF1 SAXO6 CDC26 MRPL11 THG1L PYM1 NDUFA12 HAUS1 RP11-36C20.1 TSLIG1 VTI1B RPL23A H2BC20P RPP30 TSFM EEF2KMT VRK2 RP11-568J23.1 SRP14 PBDC1
RPUSD2 MSRB1 RNF113A PPA2 CAMTA1 FAH RAD51B TNFSF4 CMC2 DNAAF2 DDX59 AP3S1 PIN4P1 RPL17P41 RP11-25H11.1 CFAP300 TTLL1 PXMP2 RP11-592N21.1 HSBP1 TGDS RP4-756H11.5 TIMM8B RPL21P11 RP3-445O10.1
TMEM256 NUP37 RP13-512J5.1 PSME3IP1 GTF2A2 CDKL3 YEATS4 RPL17P43 RAB4A ATP5MG CTD-2090I13.3 RPS4XP9 PRIM1 LRR1 EEF1AKMT2 FBXO4 SNRPE NDUFA6 HMGB1 RP11-114H7.1 SPTSSA PSMB6 ZNF485 TSEN15 GIN1
MYL12A CNIH4 MAGOH RP11-170M17.2 RP11-92K2.2 EXOSC3 FCRLB CCDC15 GGPS1 LYSET RP4-765C7.2 TTC1 TMEM106C PPCDC HACD1 C1QTNF9B RP11-215A21.2 POP5 TXNDC17 GPR21 FAM149B1 PTMAP8 C1orf174 UBL7 SNAP23
